# chr22p11

Organism: Homo sapiens
Source: MSigDB 2026.2.Hs, positional gene sets

Ensembl 116 genes in cytogenetic band chr22p11

Members (7):
- ACTR3BP7 (ACTR3B pseudogene 7)
- ENSG00000298316
- ENSG00000301473
- ENSG00000310416
- FRG1FP (FSHD region gene 1 family member F, pseudogene)
- FRG1GP (FSHD region gene 1 family member G, pseudogene)
- ZNF73P (zinc finger protein 73, pseudogene)

Exact source: Ensembl 116 human gene annotation on the GRCh38.p14 reference chromosomes only.
